Organism: Macaca mulatta
Source: Gene Ontology annotations
Aspect: biological process
Evidence codes: IEA electronic annotation

Genes annotated directly (2):
- POC1B (POC1 centriolar protein B): involved in, IEA
- PPARGC1A (PPARG coactivator 1 alpha): involved in, IEA

Further genes annotated to more specific terms (289):
A0A1D5QA68 ABCA3 ABCB10 ACACB ACADVL ACP5 ADCY2 ADCY4 ADCY7 ADGRF5 ADGRV1 ADISSP AHSP AIM2 ALK ALPL AMPD2 AMPD3 ANGPT1 ANKH ANXA1 APPL2 AQP2 AQP4 AQP6
ASCL3 ATP5IF1 AVPR2 BAP1 BBS1 BBS10 BCAT2 BMP6 BPIFA1 BPIFA4 CARD9 CASP3 CCDC198 CCN3 CD34 CD36 CDC45 CDH23 CDH3 CDHR1 CDIN1 CDK5RAP3 CEBPG CFTR CHMP4B
CIB2 CLMB CLRN1 CNTN2 COMP CRACD CRB2 CTSH CX3CR1 CXADR CYBRD1 CYP4F11 DLL1 DMTN DNAJC28 DOCK10 DYRK3 EGR1 EIF4G1 EPAS1 EPO F2R F7FL02 FADD FAS
FLCN FLVCR1 FOXC1 FOXN1 FRAS1 FREM1 FREM2 FREM3 FTO G6PD GAPT GATA1 GCNT2 GDF15 GFRAL GPR183 GPR55 GPR82 GUCA2B HAMP HAS2 HBA HBA1 HBB HBE1
HBG2 HBM HBQ1 HCLS1 HCRT HEATR3 HEPH HFE HMOX1 HNRNPU HSPA9 HSPB1 HTR4 HYAL2 IKZF1 IL10RA IL17A IL6 ILDR1 INAVA IQCB1 IRX3 JAK2 KCNQ1 KIT
KLF1 KMT2E LACRT LEP LEPR LOC114674079 LOC696443 LOC717517 LOC719235 LPCAT3 LRRC19 LSR LYAR MAK MBL1 MBL2 MCHR1 MED1 METRNL MFHAS1 MIMS2 MIP MPIG6B MTHFD1 MUC13
MUC4 MYB NAPEPLD NCKAP1L NEMP1 NLRP6 NMU NOD2 NOTCH1 NPHP3 NR1D1 NR1D2 NR4A3 NXNL2 NXPE3 OAS1 OCLN PACS1 PASK PCDH15 PERP PICALM PIWIL4 PKP3 PLEK2
PM20D1 PPARD PPARGC1B PPRC1 PRICKLE1 PRKAA1 PRKACA PRKAR1A PRKAR1B PRKAR2A PRKAR2B PROM1 PRRC1 PTH PTH1R PTK2B RAB3D RACGAP1 RASAL2 RBP4 RCOR1 RIPK3 RPE65 RPS14 RRP8
S100B SCNN1A SCNN1B SCNN1G SCT SELENOW SFTPD SH2B3 SH3GL2 SIRT1 SIT1 SIVA1 SLC11A2 SLC15A4 SLC1A5 SLC25A38 SLC25A4 SLC25A40 SLC28A2 SLC2A1 SMIM1 SNAP25 SOD1 SORL1 SOX9
SPATA7 SQSTM1 SRC ST6GALNAC1 STK39 STRAP SUCNR1 SUV39H1 SVEP1 TAL1 TF TFF1 TFF2 TFF3 TFR2 TFRC TJP1 TJP2 TJP3 TLR4 TLR9 TMEM63B TMPRSS6 TNFAIP3 TNFRSF11A
TNFRSF13B TNFSF11 TNFSF13B TPP1 TRAF3IP2 TRAF6 TRPV4 TSKU TSPO2 TUBA4A TULP1 UBA5 UBAP2L UCP1 UCP2 UCP3 UFL1 USH1C USH1G USH2A USP45 VEGFA VPS13B VPS54 VSIG1
WDR37 WFS1 WHRN WNK4 WWTR1 XIAP XKR8 YAP1 ZBTB7A ZBTB7B ZC3H8 ZFPM1 ZNF319 ZNHIT1

GO term: multicellular organismal-level homeostasis
Any process involved in the maintenance of an internal steady state at the level of the multicellular organism.
Identifier: GO:0048871
Parent terms: is a multicellular organismal process; is a homeostatic process
Child terms with annotated genes: temperature homeostasis (25); tissue homeostasis (101); homeostasis of number of cells (100); anatomical structure homeostasis (101); energy homeostasis (43); multicellular organismal-level chemical homeostasis (44)
